Organism: Caenorhabditis elegans
Source: WormEnrichr library GO Cellular Component GeneRIF Predicted zscore
Set type: genes predicted for the term from their co-expression with genes already linked to it

Genes (200):
cdl-1 tbp-1 wdr-48 mip-2 isw-1 cyb-1 ttc-5 C08F8.3 knl-1 Y24F12A.1 C34C12.2 skp-1 pole-1 act-2 fzy-1 lsd-1 F12F6.1 F14H3.5 capg-2 apc-1 dscc-1 Y106G6H.6 pir-2 pig-1 dsb-2
mig-5 hcp-2 mbtr-1 lin-53 icp-1 F46B6.5 hal-2 sel-10 spt-16 dnj-5 B0212.3 gon-4 zen-4 citk-2 aptf-3 orc-4 ubq-1 panl-2 gld-3 hira-1 spd-2 npp-15 lin-35 glh-3 snpc-4
mcm-3 K08F9.4 T07C4.3 dnsn-1 orc-1 hil-5 sumv-1 bath-42 madf-6 plrg-1 T24D1.2 T04D3.5 ctf-4 F41G3.6 mes-4 lipt-1 brf-1 dut-1 rsa-1 npp-2 wdr-5.1 npp-19 dpf-3 K02F6.7 nasp-2
ythc-2 tftc-3 T16G12.6 F09G2.8 F10E9.3 rae-1 hsr-9 patr-1 dsh-2 tlk-1 rnr-1 T10B11.8 czw-1 mcm-5 cpf-1 sna-2 scc-1 Y45G5AM.7 ent-6 ergo-1 ekl-5 C50B6.3 swsn-2.2 pold-2 drp-1
cku-70 wee-1.3 snpc-1.1 lin-54 hcp-6 sun-1 rad-51 lrr-1 pcn-1 mys-1 cec-3 pri-1 lex-1 plk-1 mcm-6 swsn-9 npp-5 orc-3 crml-1 ccep-97 aspm-1 Y14H12B.2 T05F1.2 slx-1 tba-1
cyk-4 set-4 mcm-10 orc-5 bub-3 rpb-3 sas-5 san-1 ztf-18 R144.10 rbbp-5 W03C9.2 sut-6 tim-1 hcp-1 wapl-1 clec-91 ulp-2 drsh-1 mcm-7 ify-1 F59E12.1 tdp-1 ani-1 usp-14
ndc-80 fbxl-2 T07F8.4 tbb-1 pold-1 him-17 hcp-4 pash-1 div-1 flh-1 gip-2 gad-1 mcm-4 rpa-1 rgs-8.2 eri-1 trcs-2 ints-7 sgo-1 slc-17.2 C49F5.6 smc-4 ifet-1 mre-11 rfc-3
smg-4 rsa-2 rif-1.1 sin-3 clec-87 set-21 arle-14 lag-1 ari-1.4 hcf-1 nop-1 F40F8.11 B0205.9 mes-1 npp-10 glp-1 meg-4 klp-19 pafo-1 rgs-8.1 rcor-1 cpb-3 efl-1 zyg-12 cdc-25.1

Gene list: pericentriolar material (GO:0000242)
